Organism: Schizosaccharomyces pombe
Source: PomBase single-locus phenotype annotations

Genes whose perturbation gives this phenotype (1):
- alp4 (gamma tubulin complex GCP2 subunit Alp4): alp4-1891 (unknown, Not assayed or wild type, microscopy) PMID:15772152

Phenotype: astral microtubules present in decreased numbers
A physical cellular phenotype observed in the vegetative growth phase of the life cycle in which cells contain fewer astral microtubules than normal.
Identifier: FYPO:0004732
Synonyms: astral microtubules present in decreased numbers during vegetative growth; astral microtubules present in reduced numbers; decreased level of astral microtubules; reduced number of astral microtubules
Parent terms: is a abnormal microtubule cytoskeleton during vegetative growth
